Compound: PD228706
Species: Homo sapiens
Database: Probes & Drugs

Targets (6):
- ALDH1A1 (aldehyde dehydrogenase 1 family member A1): biochemical pActivity 7.1
- FBXO3 (F-box protein 3): biochemical pActivity 4.5
- HTT (huntingtin): biochemical pActivity 5.2
- LMNA (lamin A/C): biochemical pActivity 5.05
- PHKA2 (phosphorylase kinase regulatory subunit alpha 2): biochemical pActivity 4.45
- USP2 (ubiquitin specific peptidase 2): biochemical pActivity 4.6
